MP_DECREASED_BLEEDING_TIME
Mus musculus, MSigDB 2026.2.Mm, Mammalian Phenotype Ontology

less than the normal duration of blood flow after skin puncture; indicative of platelet and capillary function

Exact source: MP:0005607

Members (15):
Akip1, Asgr1, Bmal1, F3, Gdf15, Gp5, Gpx3, Hrg, Mfng, Mitf, Nt5e, Pdlim7, Pros1, Rgs18, Tyrp1
